Organism: Homo sapiens
Source: Probes & Drugs

Targets (5):
- MMP14 (matrix metallopeptidase 14): biochemical pActivity 7.25
- MMP3 (matrix metallopeptidase 3): biochemical pActivity 8.72
- MMP2 (matrix metallopeptidase 2): biochemical pActivity 8.12
- MMP1 (matrix metallopeptidase 1): biochemical pActivity 8.52
- MMP9 (matrix metallopeptidase 9): biochemical pActivity 8.41

Compound: KB-R7785
